positive regulation of flagellated sperm motility
Rattus norvegicus, Gene Ontology annotations

Any process that activates or increases the frequency, rate or extent of flagellated sperm motility.

Identifier: GO:1902093
Parent terms: is a positive regulation of cilium movement; is a regulation of flagellated sperm motility; is a positive regulation of cilium-dependent cell motility; is a positive regulation of reproductive process
Regulates: positively regulates flagellated sperm motility
Child terms with annotated genes: positive regulation of flagellated sperm motility involved in capacitation (4)
Aspect: biological process
Evidence codes: IBA biological aspect of ancestor; IEA electronic annotation; ISO sequence orthology; ISS sequence or structural similarity

Genes annotated directly (8):
- Adam7 (ADAM metallopeptidase domain 7): involved in, ISS; ISO
- Irgc (immunity related GTPase cinema): involved in, ISS; ISO
- Or4m1 (olfactory receptor family 4 subfamily M member 1): involved in, IEA; ISO
- Prdm14 (PR/SET domain 14): involved in, IEA; ISO
- Rnase10 (ribonuclease A family member 10): involved in, ISS; ISO
- Tacr1 (tachykinin receptor 1): involved in, IBA; IEA; ISO
- Tacr2 (tachykinin receptor 2): involved in, IBA; IEA; ISO
- Tacr3 (tachykinin receptor 3): involved in, IBA; IEA; ISO

Genes annotated directly: involved in, ISO (4):
Tac4, Cfap69, Tac1, Tac3

Further genes annotated to more specific terms (4):
Ccr6, Defb1, Iqcf1, Rnase9
